Organism: Homo sapiens
Source: Harmonizome dataset GO Molecular Function Annotations 2015
Set type: molecular function

Genes (81):
AGO1 AGO2 ANG APEX1 AZGP1 CNOT1 CNOT2 CNOT6 CNOT6L CNOT7 CNOT8 CPSF3 DBR1 DCP2 DGCR8 DICER1 DIS3 DIS3L DIS3L2 DROSHA ELAC1 ENDOU ENDOV ERI1 ERI2
ERI3 ERN1 ERN2 EXO1 EXOSC1 EXOSC10 EXOSC2 EXOSC3 EXOSC4 EXOSC5 EXOSC6 EXOSC7 EXOSC8 EXOSC9 FEN1 ISG20 MRPL44 NOCT PAN2 PAN3 PARN PDE12 PNPT1 POP1 POP4
POP5 POP7 PPP1R8 RCL1 REXO2 RNASE1 RNASE2 RNASE3 RNASE4 RNASE6 RNASE7 RNASE8 RNASEH1 RNASEH2A RNASEH2B RNASEK RNASEL RNASET2 RPP21 RPP25 RPP30 RPP38 RPP40 SMG6 TSEN15
TSEN2 TSEN34 TSN TSNAX USB1 XRN2

Set: ribonuclease activity
Catalysis of the hydrolysis of phosphodiester bonds in chains of RNA. (Gene Ontology, GO_0004540)
Link: http://amigo.geneontology.org/amigo/term/GO:0004540
